ZNF524 (Homo sapiens): relations recorded in MSigDB transcription factor motif sets

ZNF524 has its expression controlled by ATP12A; E2F1; E2F4; E4F1; FOXN1; ITGAL; LEF1; MAZ; PCBP1; RB1; SP1; TFDP1; TFDP2; VSX1; YY1.